Organism: Homo sapiens
Source: Enrichr library PFOCR Pathways 2023
Set type: genes read from a pathway figure of a published paper
Resource: https://pfocr.wikipathways.org/

Genes (9):
- LATS2 (large tumor suppressor kinase 2)
- BIRC5 (baculoviral IAP repeat containing 5)
- NF2 (NF2, moesin-ezrin-radixin like (MERLIN) tumor suppressor)
- MST1 (macrophage stimulating 1)
- LATS1 (large tumor suppressor kinase 1)
- CCN2 (cellular communication network factor 2)
- CCN1 (cellular communication network factor 1)
- SAV1 (salvador family WW domain containing protein 1)
- AMOT (angiomotin)

Gene set: PMC7139637 F1
Study: PMC7139637
